TG(18:2(9Z,12Z)/20:0/20:3n6)
Homo sapiens, Harmonizome dataset HMDB Metabolites of Enzymes

Link: http://www.hmdb.ca/metabolites/HMDB52459
Set type: metabolite
Association: protein-metabolite associations by manual literature curation
Measurement: association by literature curation

Genes (34):
- APOA1 (apolipoprotein A1)
- APOA4 (apolipoprotein A4)
- APOA5 (apolipoprotein A5)
- APOB (apolipoprotein B)
- APOC3 (apolipoprotein C3)
- APOE (apolipoprotein E)
- CD36 (CD36 molecule (CD36 blood group))
- CEL (carboxyl ester lipase)
- CES1 (carboxylesterase 1)
- CETP (cholesteryl ester transfer protein)
- CPT1A (carnitine palmitoyltransferase 1A)
- CPT1B (carnitine palmitoyltransferase 1B)
- CPT2 (carnitine palmitoyltransferase 2)
- DGAT1 (diacylglycerol O-acyltransferase 1)
- DGAT2 (diacylglycerol O-acyltransferase 2)
- LIPA (lipase A, lysosomal acid type)
- LIPC (lipase C, hepatic type)
- LIPE (lipase E, hormone sensitive type)
- LIPF (lipase F, gastric type)
- LIPG (lipase G, endothelial type)
- LPL (lipoprotein lipase)
- MGLL (monoglyceride lipase)
- MOGAT1 (monoacylglycerol O-acyltransferase 1)
- MOGAT2 (monoacylglycerol O-acyltransferase 2)
- MOGAT3 (monoacylglycerol O-acyltransferase 3)
- MTTP (microsomal triglyceride transfer protein)
- P4HB (prolyl 4-hydroxylase subunit beta)
- PLB1 (phospholipase B1)
- PNLIP (pancreatic lipase)
- PNLIPRP1 (pancreatic lipase related protein 1)
- PNLIPRP2 (pancreatic lipase related protein 2 (gene/pseudogene))
- PNPLA3 (patatin like domain 3, 1-acylglycerol-3-phosphate O-acyltransferase)
- PNPLA4 (patatin like domain 4, phospholipase and triacylglycerol lipase)
- SLC27A1 (solute carrier family 27 member 1)
